Organism: Danio rerio
Source: Gene Ontology annotations
Aspect: molecular function
Evidence codes: IBA biological aspect of ancestor

Genes annotated directly (3):
- fbxl6 (F-box and leucine-rich repeat protein 6): enables, IBA
- im:7136021 (im:7136021): enables, IBA
- si:ch211-214j8.12 (si:ch211-214j8.12): enables, IBA

GO term: SCF ubiquitin ligase complex binding
Binding to a SCF ubiquitin ligase complex.
Identifier: GO:1905761
Synonyms: CDL1 complex binding; CRL1 complex binding; Cul1-RING ubiquitin ligase complex binding; cullin-RING ligase 1 binding; SCF complex binding; Skp1/Cul1/F-box protein complex binding
Parent terms: is a protein-containing complex binding
